spermatogenic failure 23
Rattus norvegicus, Alliance of Genome Resources disease annotations

A spermatogenic failure that is characterized by autosomal recessive inheritance of nonobstructive azoospermia that has material basis in mutation in the TEX14 gene on chromosome 17q23.

Identifier: DOID:0070181
Synonyms: SPGF23; TEX14-RELATED CONDITION
Parent terms: is a autosomal recessive disease; is a spermatogenic failure; is a azoospermia
Evidence codes: IEA electronic annotation

Associated genes (1):
- Tex14 (testis expressed 14, intercellular bridge forming factor): implicated via orthology, IEA based on TEX14 (Hsa)
